Organism: Homo sapiens
Source: Human Phenotype Ontology gene annotations

Genes with this phenotype in their diseases (57):
- GTF2I (general transcription factor IIi): Williams syndrome (ORPHA:904, occasional)
- PRR12 (proline rich 12): neuroocular syndrome 1 (OMIM:619539, 2/3)
- RRAS (RAS related): Noonan syndrome (ORPHA:648, frequent)
- MAPK1 (mitogen-activated protein kinase 1): Noonan syndrome 13 (OMIM:619087, 1/7)
- TP63 (tumor protein p63): ectrodactyly, ectodermal dysplasia, and cleft lip-palate syndrome 3 (OMIM:604292)
- SLC45A2 (solute carrier family 45 member 2): oculocutaneous albinism type 4 (OMIM:606574)
- SOX10 (SRY-box transcription factor 10): Peripheral demyelinating neuropathy-central dysmyelinating leukodystrophy-Waardenburg syndrome-Hirschsprung disease (ORPHA:163746, frequent); Waardenburg syndrome type 4C (OMIM:613266); Waardenburg syndrome type 2E (OMIM:611584, 1/1)
- KRAS (KRas proto-oncogene, GTPase): cardiofaciocutaneous syndrome 1 (OMIM:115150, 1/1); Noonan syndrome (ORPHA:648, frequent)
- BRAF (B-Raf proto-oncogene, serine/threonine kinase): cardiofaciocutaneous syndrome 1 (OMIM:115150, 1/1); Noonan syndrome (ORPHA:648, frequent)
- CLIP2 (CAP-Gly domain containing linker protein 2): Williams syndrome (ORPHA:904, occasional)
- GTF2IRD2 (GTF2I repeat domain containing 2): Williams syndrome (ORPHA:904, occasional)
- DNAJC30 (DnaJ heat shock protein family (Hsp40) member C30): Williams syndrome (ORPHA:904, occasional)
- MRAS (muscle RAS oncogene homolog): Noonan syndrome (ORPHA:648, frequent)
- TYRP1 (tyrosinase related protein 1): Skin/Hair/Eye Pigmentation, Variation In, 11 (OMIM:612271); Oculocutaneous albinism type 3 (ORPHA:79433, frequent)
- SPRED2 (sprouty related EVH1 domain containing 2): Noonan syndrome (ORPHA:648, frequent)
- MC1R (melanocortin 1 receptor): oculocutaneous albinism type 2 (OMIM:203200); Oculocutaneous albinism type 2 (ORPHA:79432, frequent)
- RIT1 (Ras like without CAAX 1): Noonan syndrome (ORPHA:648, frequent)
- RAF1 (Raf-1 proto-oncogene, serine/threonine kinase): Noonan syndrome (ORPHA:648, frequent)
- MITF (melanocyte inducing transcription factor): Tietz syndrome (OMIM:103500, 11/11)
- PAX3 (paired box 3): Waardenburg syndrome type 1 (OMIM:193500, 7/8); Waardenburg syndrome type 3 (OMIM:148820, 1/1)
- MAP2K2 (mitogen-activated protein kinase kinase 2): cardiofaciocutaneous syndrome 1 (OMIM:115150, 1/1)
- KITLG (KIT ligand): Waardenburg syndrome 2F (OMIM:619947, 1/1)
- FKBP6 (FKBP prolyl isomerase family member 6 (inactive)): Williams syndrome (ORPHA:904, occasional)
- EIF4H (eukaryotic translation initiation factor 4H): Williams syndrome (ORPHA:904, occasional)
- NCF1 (neutrophil cytosolic factor 1): Williams syndrome (ORPHA:904, occasional)
- METTL27 (methyltransferase like 27): Williams syndrome (ORPHA:904, occasional)
- PRKAR1A (protein kinase cAMP-dependent type I regulatory subunit alpha): Acrodysostosis 1 with or without hormone resistance (OMIM:101800)
- SOS1 (SOS Ras/Rac guanine nucleotide exchange factor 1): Noonan syndrome (ORPHA:648, frequent); Noonan syndrome 4 (OMIM:610733, 1/1)
- HERC2 (HECT and RLD domain containing E3 ubiquitin protein ligase 2): developmental delay with autism spectrum disorder and gait instability (OMIM:615516)
- ELN (elastin): Williams syndrome (ORPHA:904, occasional); Williams-Beuren syndrome (OMIM:194050, frequent)
- PAH (phenylalanine hydroxylase): phenylketonuria (OMIM:261600)
- EDNRB (endothelin receptor type B): Waardenburg syndrome type 4A (OMIM:277580)
- CBL (Cbl proto-oncogene): Noonan syndrome (ORPHA:648, frequent)
- OCA2 (OCA2 melanosomal transmembrane protein): oculocutaneous albinism type 2 (OMIM:203200); Oculocutaneous albinism type 2 (ORPHA:79432, frequent)
- PTPN11 (protein tyrosine phosphatase non-receptor type 11): Noonan syndrome (ORPHA:648, frequent)
- VPS37D (VPS37D subunit of ESCRT-I): Williams syndrome (ORPHA:904, occasional)
- UBE3A (ubiquitin protein ligase E3A): Angelman syndrome (OMIM:105830)
- GTF2IRD1 (GTF2I repeat domain containing 1): Williams syndrome (ORPHA:904, occasional)
- RRAS2 (RAS related 2): Noonan syndrome (ORPHA:648, frequent)
- LZTR1 (leucine zipper like post translational regulator 1): Noonan syndrome (ORPHA:648, frequent)
- BLOC1S3 (biogenesis of lysosomal organelles complex 1 subunit 3): Hermansky-Pudlak syndrome 8 (OMIM:614077, 1/6)
- NRAS (NRAS proto-oncogene, GTPase): Noonan syndrome (ORPHA:648, frequent)
- STX1A (syntaxin 1A): Williams syndrome (ORPHA:904, occasional)
- RFC2 (replication factor C subunit 2): Williams syndrome (ORPHA:904, occasional)
- TMEM270 (transmembrane protein 270): Williams syndrome (ORPHA:904, occasional)
- MLXIPL (MLX interacting protein like): Williams-Beuren syndrome (OMIM:194050, frequent)
- RLIM (ring finger protein, LIM domain interacting): intellectual disability, X-linked 61 (OMIM:300978, 1/3)
- LIMK1 (LIM domain kinase 1): Williams syndrome (ORPHA:904, occasional)
- RASA2 (RAS p21 protein activator 2): Noonan syndrome (ORPHA:648, frequent)
- BAZ1B (bromodomain adjacent to zinc finger domain 1B): Williams syndrome (ORPHA:904, occasional)
- PDE4D (phosphodiesterase 4D): acrodysostosis 2 with or without hormone resistance (OMIM:614613)
- TBL2 (transducin beta like 2): Williams syndrome (ORPHA:904, occasional)
- SOS2 (SOS Ras/Rho guanine nucleotide exchange factor 2): Noonan syndrome (ORPHA:648, frequent)
- TYR (tyrosinase): oculocutaneous albinism type 1A (OMIM:203100)
- MAP2K1 (mitogen-activated protein kinase kinase 1): cardiofaciocutaneous syndrome 1 (OMIM:115150, 1/1)
- EDN3 (endothelin 3): Waardenburg syndrome type 4B (OMIM:613265)
- BUD23 (BUD23 rRNA methyltransferase and ribosome maturation factor): Williams syndrome (ORPHA:904, occasional)

Phenotype: Blue irides
A markedly blue coloration of the iris.
Identifier: HP:0000635
Synonyms: Blue eyes
Parent terms: is a Abnormal iris pigmentation
